Organism: Rattus norvegicus
Source: Gene Ontology annotations
Aspect: molecular function
Evidence codes: IEA electronic annotation; ISO sequence orthology; TAS traceable author statement

Genes annotated directly (6):
- Ccl17: enables, IEA
- Ccl19: enables, IEA; ISO
- Ccl20: enables, IEA
- Cx3cl1: enables, IEA
- Cxcl11: enables, TAS PMID:15322564
- S100a14 (S100 calcium binding protein A14): enables, IEA; ISO

Genes annotated directly: enables, ISO (8):
Ccl25 Ccl21 Cxcl12 Ccrl2 Cxcl16 Ccl5 Ccl2 Xcl1

Further genes annotated to more specific terms (55):
- Ccl4
- Cxcl1
- Ccl12
- Ccl22
- Stat3 (signal transducer and activator of transcription 3)
- Ccl9
- Ccl3
- Ccl28
- Ccl7
- Ccl6
- Defb3 (beta-defensin 3)
- Cxcl6
- Cxcl3
- Nes (nestin)
- Defb10 (defensin beta 10)
- Jak1 (Janus kinase 1)
- Cklf (chemokine-like factor)
- Ccl24
- C5 (complement C5)
- Defb14 (defensin beta 14)
- Gpr15lg
- Ccl27
- Defb39 (defensin beta 39)
- Cx3cr1
- Ccr2
- Defb33 (defensin beta 33)
- Defb4 (defensin beta 4)
- Defb15 (defensin beta 15)
- Defb11 (defensin beta 11)
- Ppbp (pro-platelet basic protein)
- Stat4 (signal transducer and activator of transcription 4)
- C3 (complement C3)
- Cxcl10
- Defb17 (defensin beta 17)
- Cxcl9
- Defb34 (defensin beta 34)
- Cxcl17
- Defb5 (defensin beta 5)
- Cxcl14
- Itch (itchy E3 ubiquitin protein ligase)
- Cxcl13
- Ccl1
- Defb1 (defensin beta 1)
- Cxcl2
- Stat1 (signal transducer and activator of transcription 1)
- Defb37 (defensin beta 37)
- Ccl11
- Defb38 (defensin beta 38)
- Defb9 (defensin beta 9)
- Nars1 (asparaginyl-tRNA synthetase 1)
- Cnih4 (cornichon family member 4)
- Tff2 (trefoil factor 2)
- Creb3 (cAMP responsive element binding protein 3)
- Pf4 (platelet factor 4)
- Msmp (microseminoprotein, prostate associated)

GO term: chemokine receptor binding
Binding to a chemokine receptor.
Identifier: GO:0042379
Parent terms: is a G protein-coupled receptor binding; is a cytokine receptor binding
Child terms with annotated genes: chemokine activity (39); CX3C chemokine receptor binding (2); CXCR chemokine receptor binding (10); CCR chemokine receptor binding (45)
